Organism: Homo sapiens
Source: Enrichr library Rummagene kinases
Set type: gene sets mined from supplementary tables of open-access papers
Resource: https://rummagene.com/

Genes (21):
EPHB1, EPHB4, ERBB2, ERBB3, ERBB4, ERCC4, ERG, ERRFI1, ESR1, EZH2, FANCA, FANCC, FANCG, FANCL, FAS, FBXW7, FGF10, FGF12, FGF14, FGF19, TENT5C

Set: PMC10262980-NIHMS1793749-supplement-22.pdf-3-EPHA3 EPHA3
Study: PMC10262980
